glyceraldehyde oxidoreductase activity
Sus scrofa, Gene Ontology annotations

Catalysis of the reaction: A + D-glyceraldehyde + H2O = (R)-glycerate + AH2 + H+.

Identifier: GO:0043795
Parent terms: is a oxidoreductase activity, acting on the aldehyde or oxo group of donors
Aspect: molecular function
Evidence codes: IEA electronic annotation

Genes annotated directly (1):
- AKR1B1 (aldo-keto reductase family 1 member B): enables, IEA
